Organism: Homo sapiens
Source: Harmonizome dataset GeneRIF Biological Term Annotations
Set type: biological term
Association: gene-biological term associations from literature-supported statements describing functions of genes
Measurement: association by literature curation

Genes (165):
TLR10, HSDL1, CHRDL2, ADIPOQ, AGER, TNFSF12, CYP19A1, BRCA2, ATM, AXL, NPPB, PTH2, IRF2BPL, AK1, RGN, TP63, INSL3, ARNT, IGF2, INS, TERT, SOS1, CFTR, GUCY2C, NOTCH1,
POU5F1, MGMT, CD1D, NF1, TNF, RET, NLRP7, MCM8, MBL2, CAT, RAF1, KISS1, CDC50CP, CDX2, IGF1, TACR3, FNDC5, BRSK1, CCND1, CMTM3, SPAG9, INHBC, WWC1, TLR2, AMH,
PPARG, GNA13, TLR4, CYP1A1, MKRN3, SLPI, TMPRSS6, RETN, STC1, GNRH2, WNT4, PGR, TXNDC8, DEFB126, MMP23B, CGB3, CSF2, BRCA1, PMCH, LIF, FSHB, HFE, PROK2, ZAR1, DEFB118,
ESR2, EPO, GFRA3, FMR1, DAZL, TNFRSF12A, NOD2, GNRH1, GHRL, CLU, H19, AHR, UCN2, CDH1, ANOS1, NR5A1, SOD1, HOXA5, CD163, PTH2R, MIF, ESR1, OVGP1, HOXA10, IL6,
VDR, HLA-G, STAT3, SOD2, ACE, POTED, MYC, INHBB, LEPQTL1, LHCGR, IL11, FSHR, VEGFA, CENPW, TGFB1, TADA1, APOE, BDNF, FGFR1, SYCP3, KLF4, FKBP4, SFTPA1, TAC3, ABL1,
GPT, RIPK2, FUT2, KLK11, CST3, GHR, AR, NCOA2, KISS1R, KLK13, CA13, GPER1, PRL, TLR3, CYP1A2, BCL2, SOX2, CXCL8, MTHFR, TP53, SHBG, CD200, SPAG11B, PRKAA1, MMP23A,
AKR1B15, APP, NOD1, PIK3CA, PTGER2, LEP, TCF7L2, PROKR2, FN1, GNRHR, MUC16, RLN3, NSMF, STIP1, PAEP

Set: reproductive
